# positive regulation of mitochondrial fusion (GO:0010636)

Organism: Mus musculus
Source: miEAA, GO Annotations indirect mature

microRNAs (10):
- mmu-miR-10a-5p
- mmu-miR-10b-5p
- mmu-miR-155-5p
- mmu-miR-1906
- mmu-miR-26a-5p
- mmu-miR-290a-5p
- mmu-miR-292a-5p
- mmu-miR-3067-5p
- mmu-miR-339-5p
- mmu-miR-706
